Organism: Homo sapiens
Source: Orphanet rare diseases and associated genes

Associated genes (1):
- SLC4A11 (solute carrier family 4 member 11): disease-causing germline mutation(s), PMID:16767101 PMID:24351571

Disease: Congenital hereditary endothelial dystrophy type II
Congenital hereditary endothelial dystrophy II (CHED II) is a rare subtype of posterior corneal dystrophy characterized by a diffuse ground-glass appearance of the corneas and marked corneal thickening from birth with nystagmus, and blurred vision.
Identifier: ORPHA:293603
Parent terms: is a Posterior corneal dystrophy
